Organism: Escherichia coli K-12
Source: Gene Ontology annotations
Aspect: biological process
Evidence codes: IBA biological aspect of ancestor

Genes annotated directly (1):
- fur (DNA-binding transcriptional dual regulator Fur): involved in, IBA

GO term: negative regulation of siderophore biosynthetic process
Any process that stops, prevents or reduces the frequency, rate or extent of siderophore biosynthetic process.
Identifier: GO:1900705
Synonyms: down regulation of siderophore anabolism; down regulation of siderophore biosynthesis; down regulation of siderophore biosynthetic process; down regulation of siderophore formation; down regulation of siderophore synthesis; down-regulation of siderophore anabolism
Parent terms: is a negative regulation of secondary metabolite biosynthetic process; is a regulation of siderophore biosynthetic process
Regulates: negatively regulates siderophore biosynthetic process
